ZNF592 (Homo sapiens): relations recorded in curated interaction databases

ZNF592 interacts with ADARB2 (HPRD) [PMID 17000644]; ALDH18A1 (HPRD) [PMID 17000644]; ARID5B (HPRD) [PMID 17000644]; ASF1A (BioGRID) [PMID 34079125]; ATRX (BioGRID) [PMID 34780483]; BCKDK (HPRD) [PMID 17000644]; BRD2 (BioGRID) [PMID 31753913]; BRD3 (BioGRID) [PMID 30554943, 31753913]; BRD4 (BioGRID) [PMID 21555454, 30554943, 31239290, 32416067]; BRDT (BioGRID) [PMID 30554943]; BTG3 (IntAct) [PMID 35914814]; CD6 (BioGRID) [PMID 33961781]; CENPV (HPRD) [PMID 17000644]; CHD2 (HPRD) [PMID 17000644]; CHD3 (BioGRID) [PMID 28977666]; CHD4 (BioGRID) [PMID 28977666, 32744500]; CIC (BioGRID) [PMID 29844126]; CLU (IntAct) [PMID 31413325]; CSNK2A1 (BioGRID) [PMID 33961781]; CSNK2A2 (IntAct/BioGRID) [PMID 26186194, 28514442, 32707033, 33961781]; CSNK2B (BioGRID) [PMID 33961781]; DDA1 (BioGRID) [PMID 37689310]; DOT1L (BioGRID) [PMID 35850772]; ESR1 (IntAct/BioGRID) [PMID 31527615]; ESR2 (BioGRID) [PMID 29509190].
ZNF592 interacts with EZH2 (BioGRID) [PMID 27634302]; FAM120C (HPRD) [PMID 17000644]; FAXC (BioGRID) [PMID 33961781]; GATAD2A (IntAct/BioGRID) [PMID 28514442, 33961781]; GRIK1 (IntAct) [PMID 35914814]; H2AB2 (BioGRID) [PMID 33961781]; H2AB3 (BioGRID) [PMID 33961781]; H2AX (BioGRID) [PMID 28242625]; H2BC10 (BioGRID) [PMID 34079125]; H2BC4 (BioGRID) [PMID 34079125]; H2BC6 (BioGRID) [PMID 34079125]; H2BC7 (BioGRID) [PMID 34079125]; H2BC8 (BioGRID) [PMID 34079125]; H3-3A (BioGRID) [PMID 36089195]; H3-3B (BioGRID) [PMID 36089195]; HDAC1 (IntAct/BioGRID) [PMID 23752268, 26496610, 34709266]; INO80B (HPRD) [PMID 17000644]; INTS3 (BioGRID) [PMID 20133760]; INTS5 (BioGRID) [PMID 20133760]; INTS6 (BioGRID) [PMID 20133760]; JUN (IntAct) [PMID 25609649]; KDM1A (BioGRID) [PMID 34709266]; KDM5C (IntAct/BioGRID) [PMID 26496610]; LAMTOR5 (IntAct/BioGRID) [PMID 23414517]; LLGL2 (IntAct/BioGRID) [PMID 28514442, 33961781].
ZNF592 interacts with MBD3 (IntAct) [PMID 25123934]; MED23 (IntAct/BioGRID) [PMID 25281560]; MEN1 (BioGRID) [PMID 35850772]; MYC (BioGRID) [PMID 36424410]; NOTCH2 (BioGRID) [PMID 33961781]; NUP43 (BioGRID) [PMID 37689310]; OGT (HPRD) [PMID 17000644]; P4HA3 (IntAct/BioGRID) [PMID 28514442, 33961781]; PARP12 (HPRD) [PMID 17000644]; PHF21A (BioGRID) [PMID 34709266]; PIPSL (BioGRID) [PMID 33961781]; PLEKHA4 (BioGRID) [PMID 31091453]; POLR1E (BioGRID) [PMID 34079125]; POLR1G (BioGRID) [PMID 34079125]; PPP1R10 (HPRD) [PMID 17000644]; PRPS2 (BioGRID) [PMID 33961781]; RBAK (HPRD) [PMID 17000644]; RCOR1 (BioGRID) [PMID 33961781, 34709266]; RNF123 (BioGRID) [PMID 29676528]; RREB1 (HPRD) [PMID 17000644]; RSBN1 (HPRD) [PMID 17000644]; SCRIB (BioGRID) [PMID 33961781]; SIRT6 (BioGRID) [PMID 34244565]; SLC31A1 (BioGRID) [PMID 33961781]; SLC7A6 (BioGRID) [PMID 35271311].
ZNF592 interacts with SMAD9 (IntAct/BioGRID/HPRD) [PMID 15231748]; SPTBN1 (HPRD) [PMID 17000644]; SRPK2 (BioGRID) [PMID 26167880]; SRSF11 (BioGRID) [PMID 22939629]; SSRP1 (BioGRID) [PMID 35271311]; SUMO1 (IntAct/HPRD) [PMID 17000644]; SUZ12 (BioGRID) [PMID 27634302]; TCAF1 (IntAct/BioGRID) [PMID 25416956]; TERF2IP (BioGRID) [PMID 34079125]; TIPARP (BioGRID) [PMID 35439318]; TLR6 (HPRD) [PMID 17000644]; TOP3B (BioGRID) [PMID 35748872]; TRIM37 (BioGRID) [PMID 32908313]; TRIM67 (BioGRID) [PMID 36215168]; VIRMA (BioGRID) [PMID 29507755]; WDR33 (HPRD) [PMID 17000644]; YTHDC1 (BioGRID) [PMID 34048709]; YY1 (IntAct/BioGRID) [PMID 35140242]; ZBTB2 (BioGRID) [PMID 33301849]; ZMYND11 (HPRD) [PMID 17000644]; ZMYND8 (IntAct/BioGRID) [PMID 26496610, 31753913]; ZNF174 (HPRD) [PMID 17000644]; ZNF317 (HPRD) [PMID 17000644]; ZNF330 (BioGRID) [PMID 34079125]; ZNF408 (IntAct/BioGRID) [PMID 28514442, 33961781].
ZNF592 interacts with ZNF687 (IntAct/BioGRID/HPRD) [PMID 17000644, 26496610]; ZNF768 (HPRD) [PMID 17000644]; ZSCAN12 (HPRD) [PMID 17000644].